Sox30 (SRY (sex determining region Y)-box 30)
Mus musculus, TransmiR v3, ChIP-seq

Level 1: binding at a predicted promoter (12):
mmu-mir-7655 mmu-mir-1970b mmu-mir-18a mmu-mir-101c mmu-mir-92a-1 mmu-mir-19b-1 mmu-mir-7a-1 mmu-mir-12201 mmu-mir-19a mmu-mir-17 mmu-mir-20a mmu-mir-12185

Level 2: binding at a promoter supported by high-throughput data (10):
- mmu-mir-6538
- mmu-mir-1982
- mmu-mir-7672
- mmu-mir-761
- mmu-mir-1192
- mmu-mir-5618
- mmu-mir-7036a
- mmu-mir-704
- mmu-mir-5131
- mmu-mir-6951
